ZNF668 (zinc finger protein 668)
Homo sapiens, ChEA3 tissue library, colon

Content: genes co-expressed with the factor in samples of this tissue

Co-expressed genes (300):
UQCC4 RRS1 BYSL RPUSD2 ZNHIT2 CTU2 YDJC LAGE3 H2AX WRAP53 CDT1 CTU1 ADISSP NXT1 ASB6 PRR7 ZNF707 EXOSC4 FOXD1 GRPEL1 TWNK RPUSD1 FKBPL GPS1 MED26
DDX41 HASPIN CTXN1 MPV17L2 PEMT DUSP14 ATRIP DUS3L ZNF579 EID2 TMEM201 ALYREF WDR18 TBL3 RRP9 CLP1 HPS6 MYC TIMM29 FOSL1 IMP4 ACD ZNF574 AP2S1 NUBP2
PAFAH1B3 HIRIP3 LRRC14 MLST8 KTI12 GCAT KLC2 NTMT1 PUF60 ARTN MAGEA2B YRDC EMD NME1 EMC8 SMPD4 LIG1 KPTN TSSC4 SLC25A22 BBLN CCDC85B MRPS2 UBE2S PIERCE1
IER5L SSNA1 KLHL17 SMG8 TK1 CBX8 TRMT10C FBXO5 PUSL1 TEDC2 MSTO1 ZIC2 NPM3 BCL2L12 CDC20 SNRPC PHF13 VARS1 TRAPPC2L CCDC86 ZNF581 OVGP1 PES1 ZNF696 AC037482.2
METRN RAC3 FANCG NOC4L DNAJC30 POLD2 ZNF408 PSMB2 ABHD16B TMEM147 BANF1 IRF2BP1 SLC25A1P1 SURF2 WDR4 PDF FEN1 PEX12 MRPS34 USP39 TAF6L CILP2 PPIH NOL6 AC091180.1
POLR2F DDX28 GTF2H4 RP11-253M7.3 NUP93 TMEM203 PKMYT1 COX6B1P5 WDR46 EPOP AMOTL2 CHTF18 KRTAP2-3 DOHH ABCF2 PLK1 THOP1 RNF225 PPAN CBARP PGP C18ORF21 AC087350.1 GJB3 TARBP2
EIF1AD TSSK5P HMBS ZMYND19 GEMIN4 PLD6 RCC1 NXPH4 ZNF428 DNLZ GCSH PHF5A DYNC2I2 CACTIN MRPS12 RP9P GPR3 POMGNT2 BOP1 ZNF324 IRS1 SNRPA CHID1 POLR2E MCM2
TMEM161A CCDC137 AURKAIP1 POLD1 MEN1 MRPL38 POP7 GAL LONP1 DDX47 NPW TOE1 KIF20A SGTA TRIB1 CA5BP1 NOC2L PROSER2 IFRD2 SNRPB PSRC1 GNL1 ELOF1 DRAP1 BRIX1
MRPS28 H2AZ1 ZIC5 SNRPE STIP1 EID2B SLC39A3 DDN KCNT1 ARMC5 MAD2L2 ACOT7 MRTO4 CTA-276O3.4 RPS6KA4 NHP2 ELP6 ELK1 ALKBH2 TRMT112 GRWD1 RRP1 RTN4RL2 AC018867.1 RPL26L1
CST6 ABHD17AP3 PELP1 NMU PYCR1 PMPCA RNF208 PSMC4 INTS5 SNAP47 EMC9 PSMB7 TKT PELO PINX1 ZNF296 DNAAF3 PPP1R14B TBCAP3 FIBP INPP5E NUFIP1 SNRPD3 NEIL2 XTBD1
NOSIP SCX SIVA1 HAGHL SAPCD2P3 MALSU1 MRPL17 FSCN1 HRAS PRICKLE3 DBIL5P RBM22 SNRNP25 RANGRF GPN3 JMJD8 ZNRD2 PSMB3 TSEN34 NUP188 BCCIP PTDSS2 CDC45 SNRPB2 FAAP100
B3GALT6 RP9 XRCC6 DPH2 PSMC3IP UNC5A CDK5 RP4-756H11.4 TRIM28 NME2 NAT14 NUDT1 ADNP2 GINS2 FOXD4 RHOQP1 MRM2 ESS2 RECQL4 TIMM44 MSTO2P CPLX1 CCNO H2BC20P PAM16
